Organism: Gallus gallus
Source: Gene Ontology annotations
Aspect: biological process
Evidence codes: IBA biological aspect of ancestor; IEA electronic annotation

Genes annotated directly (2):
- CRHBP (corticotropin releasing hormone binding protein): involved in, IEA
- OXT (oxytocin/neurophysin I prepropeptide): involved in, IBA

GO term: maternal aggressive behavior
Aggressive behavior of a female to protect her offspring from a threat.
Identifier: GO:0002125
Synonyms: maternal aggression
Parent terms: is a aggressive behavior
